Organism: Mus musculus
Source: Gene Ontology annotations
Aspect: biological process
Evidence codes: IEA electronic annotation; ISO sequence orthology

Genes annotated directly (2):
- Psmc6 (proteasome (prosome, macropain) 26S subunit, ATPase, 6): involved in, ISO; IEA
- Psmc5 (protease (prosome, macropain) 26S subunit, ATPase 5): involved in, ISO; IEA

Genes annotated directly: involved in, ISO (5):
Hap1, Cdc34b, Nox1, Cdc34, Hsf1

Further genes annotated to more specific terms (2):
Clu, Apoe

GO term: positive regulation of inclusion body assembly
Any process that increases the rate, frequency, or extent of inclusion body assembly. Inclusion body assembly is the aggregation, arrangement and bonding together of a set of components to form an inclusion body.
Identifier: GO:0090261
Parent terms: is a positive regulation of cellular component biogenesis; is a positive regulation of cellular component organization; is a regulation of inclusion body assembly
Regulates: positively regulates inclusion body assembly
Child terms with annotated genes: positive regulation of neurofibrillary tangle assembly (2)
